Organism: Sus scrofa
Source: Gene Ontology annotations
Aspect: biological process
Evidence codes: IBA biological aspect of ancestor

Genes annotated directly (2):
- NUDT14 (nudix hydrolase 14): involved in, IBA
- NUDT5 (nudix hydrolase 5): involved in, IBA

Further genes annotated to more specific terms (188):
PPAT, GDA, VCP, HK3, HKDC1, ATP6V1A, ATP5F1D, ENPP1, PAICS, DPYS, ADCY2, ATP6, TPI1, NT5C1A, ATP5PD, GAPDHS, EPHA2, SULT1C3, NT5M, LDHC, NUDT18, GART, A0A8W4FN03, CTNS, PFKP,
SULT2B1, AK5, ADCY9, HK2, GMPR2, A0A8W4FIE7, PDE4A, ADCY1, PGAM2, ADSS2, BPGM, IMPDH2, A0A5G2QF48, PGAM1, A0A287BQC1, HSPA8, CTPS2, ENPP3, ATP5F1B, HPRT1, AMPD1, GUCY2D, A0A8W4F7J4, A0A287BQK5, K7GS22,
A0A287BN31, PDE4B, ENO3, NT5C1B, APRT, ATP5ME, ATP5MG, A0A8W4FKI6, ADCY7, A0A8W4F7B9, CLPX, UPP1, GUCY2C, A0A287ANB6, NPR2, AK2, ATP6V1B2, GUCY1B1, ENTPD1, STOML2, NME6, NME3, CDA, GUCY1A1, PGK2,
PARP1, PRPS1, UCP2, PDE4D, XDH, PKLR, NME9, SULT1B1, NT5C, UCK1, ADCY3, NME1, GUK1, CMPK1, DPYD, AMPD3, TGFB1, PDE2A, NT5C2, LRRK2, PRPS2, PGK1, SULT1E1, PKM, ATP5PF,
NME4, ENTPD7, COX11, NT5E, A0A287AZQ6, PARG, A0A8W4FHQ9, ALDOC, UPP2, ADSS1, PFKM, ADCY5, SULT1C4, RAN, NPPB, LOC100625149, ADCY10, PDE8B, IMPDH1, ATIC, F1SMF9, ALDOA, PAPSS2, ENO4, ATP5F1C,
A0A8D0RAI5, ADK, NT5DC4, NPPA, RFK, AK1, NUDT2, ATP5MC2, SLC25A13, NPPC, GUCY1A2, ENO2, ADCY6, CTPS1, ENO1, HK1, PDE4C, ADSL, PDE9A, GAPDH, URAD, A0A287BMJ3, MIMS2, A0A4X1VAU5, RAB23,
NME2, ATP8, HINT1, NMNAT1, ATP5PO, RHOA, PFKL, LOC100519871, ALDOB, NME5, GPI, ATP5MC3, ATP1B1, ABCC6, ATP5PB, ADCY4, ATP5F1A, A0A8W4FHF6, CAD, PAPSS1, A0A287A2B0, ATP5MC1, ADCY8, AK3, ENTPD6,
DHODH, PDE8A, UCKL1, AMPD2, UCK2, NME7, GMPS, NPR1, ENTPD4, ADA, ADPGK, UMPS, PFKFB2

GO term: ribose phosphate metabolic process
The chemical reactions and pathways involving ribose phosphate, any phosphorylated ribose sugar.
Identifier: GO:0019693
Synonyms: ribose phosphate metabolism
Parent terms: is a organophosphate metabolic process; is a carbohydrate derivative metabolic process
Child terms with annotated genes: ribonucleotide metabolic process (186); ribose phosphate biosynthetic process (110); 5-phosphoribose 1-diphosphate metabolic process (2)
